combined immunodeficiency
Mus musculus, Rat Genome Database disease ontology annotations

A primary immunodeficiency disease that involves multiple components of the immune system.

Identifier: DOID:0111962
Parent terms: is a primary immunodeficiency disease
Child terms with annotated genes: immunodeficiency 130 with HPV-related verrucosis (1); combined immunodeficiency and megaloblastic anemia with or without hyperhomocysteinemia (1); B cell and dendritic cell deficiency (1); T cell, B cell, and NK cell deficiency (5); monocyte, dendritic cell, and NK cell deficiency (1); immunodeficiency 41 (2); immunodeficiency 12 (1); immunodeficiency 55 (1); immunodeficiency 50 (1); immunodeficiency 33 (1); immunodeficiency 71 (1); immunodeficiency 72 (2); immunodeficiency 73b with defective neutrophil chemotaxis and lymphopenia (1); immunodeficiency 73c with defective neutrophil chemotaxis and hypogammaglobulinemia (1); immunodeficiency 73a with defective neutrophil chemotaxis and leukocytosis (1); combined cellular and humoral immune defects with granulomas (4); severe combined immunodeficiency (63); combined T cell and B cell immunodeficiency (30); Combined Immunodeficiency with Autoimmunity and Spondylometaphyseal Dysplasia (1)
Evidence codes: IAGP association of genotype and phenotype; ISO sequence orthology

Genes annotated directly (15):
- Stat1 (signal transducer and activator of transcription 1): ISO from ClinVar PMID:25741868
- Ap3b1 (adaptor-related protein complex 3, beta 1 subunit): ISO from ClinVar PMID:25741868
- Man2b2 (mannosidase 2, alpha B2): ISO from ClinVar
- Myoc (myocilin): ISO from ClinVar PMID:10545602
- Arpc1b (actin related protein 2/3 complex, subunit 1B): ISO from ClinVar PMID:25741868
- Plaa (phospholipase A2, activating protein): ISO from ClinVar PMID:16199547
- Lrba (LPS-responsive beige-like anchor): ISO from ClinVar PMID:25741868
- Dock8 (dedicator of cytokinesis 8): ISO from ClinVar PMID:25741868
- Icosl (icos ligand): ISO from ClinVar PMID:25741868
- Il2rg (interleukin 2 receptor, gamma chain): ISO from ClinVar PMID:25741868
- Carmil2 (capping protein regulator and myosin 1 linker 2): ISO from ClinVar PMID:25741868
- Zap70 (zeta-chain (TCR) associated protein kinase): ISO from ClinVar PMID:25741868
- Copg1 (coatomer protein complex, subunit gamma 1): IAGP from MouseDO
- Ripk1 (receptor (TNFRSF)-interacting serine-threonine kinase 1): ISO from ClinVar PMID:25741868
- Tfrc (transferrin receptor): ISO from ClinVar PMID:25741868

Further genes annotated to more specific terms (96):
Pnp2, Sall4, Vdac2, Naa10, Irf8, Il7r, Il2ra, Rac2, Epo, Coro1a, Rsph9, Ada, Bcl11b, Fasl, Aldh4a1, Ivns1abp, Kif7, Pik3r1, Dclre1c, Cd40lg, Nckap1, Ctnnbl1, Ctps1, Mthfd1, Rasgrp1,
Nbn, Foxn1, Rbpj, Relb, Pibf1, Gins1, Cd3g, Acvrl1, Tap2, Bach2, Rag1, Kdm2b, Lig4, Cd44, Nckap1l, Card11, Txndc15, Orai1, Rfx5, Magt1, Malt1, Extl3, Map3k14, Hyou1, Arid1b,
Rasgrp2, Dock2, Stim1, Cd40, Tlr8, Msn, Rfxap, Itgb2, Ak2, Inpp5d, Nhej1, Clcn5, Rfxank, Cd3d, Il2, Jak3, Prkdc, Pik3cd, Chd7, Mcee, Il7, Ikbkg, Rag2, Acp5, Pnp,
Pold3, Fermt3, Cd3e, Cd247, G6pdx, Lck, Psmb10, Pgm3, Tnfrsf4, Rhoh, Il21r, Pold1, Myh7, Tmco1, Tapbp, Ptprc, Ciita, Bcl10, Ikbkb, Tap1, Stk4
